Organism: Homo sapiens
Source: SMPDB, Enrichment Map gene sets

Genes (21):
AKR1B1, PC, DLD, HAGH, GRHPR, ACYP1, MDH1, LDHD, PCK1, ACACA, PDHB, LDHA, ME1, PDHA1, ACOT12, PKLR, ACSS2, DLAT, GLO1, ALDH2, ACAT1

Pathway: Primary Hyperoxaluria II, PH2
Identifier: SMP0000558
